Organism: Homo sapiens
Source: Harmonizome dataset Rummagene Transcription Factor Associations 2026
Set type: transcription factor
Association: gene-transcription factor associations from automated text-mining of biomedical literature
Measurement: association by text-mining

Genes (60):
- SLC44A1 (solute carrier family 44 member 1)
- ZNF462 (zinc finger protein 462)
- NIPSNAP3A (nipsnap homolog 3A)
- TGFBR1 (transforming growth factor beta receptor 1)
- ANKS6 (ankyrin repeat and sterile alpha motif domain containing 6)
- GABBR2 (gamma-aminobutyric acid type B receptor subunit 2)
- FKTN (fukutin)
- PRXL2C (peroxiredoxin like 2C)
- NANS (N-acetylneuraminate synthase)
- CTSV (cathepsin V)
- TXN (thioredoxin)
- TMOD1 (tropomodulin 1)
- PTPN3 (protein tyrosine phosphatase non-receptor type 3)
- RNF20 (ring finger protein 20)
- PGAP4 (post-GPI attachment to proteins GalNAc transferase 4)
- XPA (XPA, DNA damage recognition and repair factor)
- NR4A3 (nuclear receptor subfamily 4 group A member 3)
- TRMO (tRNA methyltransferase O)
- SMC2 (structural maintenance of chromosomes 2)
- SEC61B (SEC61 translocon subunit beta)
- CDC14B (cell division cycle 14B)
- CTNNAL1 (catenin alpha like 1)
- TEX10 (testis expressed 10)
- TSTD2 (thiosulfate sulfurtransferase like domain containing 2)
- AOPEP (aminopeptidase O (putative))
- ZNF367 (zinc finger protein 367)
- EPB41L4B (erythrocyte membrane protein band 4.1 like 4B)
- CAVIN4 (caveolae associated protein 4)
- KLF4 (KLF transcription factor 4)
- ZNF189 (zinc finger protein 189)
- CCDC180 (coiled-coil domain containing 180)
- CORO2A (coronin 2A)
- MSANTD3 (Myb/SANT DNA binding domain containing 3)
- TRIM14 (tripartite motif containing 14)
- TBC1D2 (TBC1 domain family member 2)
- SLC35D2 (solute carrier family 35 member D2)
- TDRD7 (tudor domain containing 7)
- NCBP1 (nuclear cap binding protein subunit 1)
- MRPL50 (mitochondrial ribosomal protein L50)
- HABP4 (hyaluronan binding protein 4)
- STX17 (syntaxin 17)
- ABCA1 (ATP binding cassette subfamily A member 1)
- ZNF510 (zinc finger protein 510)
- ANP32B (acidic nuclear phosphoprotein 32 family member B)
- ALG2 (ALG2 alpha-1,3/1,6-mannosyltransferase)
- RAD23B (RAD23 nucleotide excision repair protein B)
- ERCC6L2 (ERCC excision repair 6 like 2)
- TMEFF1 (transmembrane protein with EGF like and two follistatin like domains 1)
- NIPSNAP3B (nipsnap homolog 3B)
- FSD1L (fibronectin type III and SPRY domain containing 1 like)
- TMEM38B (transmembrane protein 38B)
- SLC71A2 (solute carrier family 71 member 2)
- ERP44 (endoplasmic reticulum protein 44)
- TMEM245 (transmembrane protein 245)
- ZNF782 (zinc finger protein 782)
- ELP1 (elongator acetyltransferase complex subunit 1)
- PTCH1 (patched 1)
- FANCC (FA complementation group C)
- INVS (inversin)
- ABITRAM (actin binding transcription modulator)

Gene set: PMC12079334-ADVS-12-2501734-s002.pdf-101-ENSG00000175787_ZNF169
Study: PMC12079334
